Compound: sulfisoxazole
Species: Homo sapiens
Database: DSigDB
Evidence: PubChem bioassay activity

Targets (3):
- AR (androgen receptor): Ratio Potency (uM) 19.7391 uM; Potency 21.3138 uM
- ESR1 (estrogen receptor 1): Potency 29.8493 uM
- TSHR (thyroid stimulating hormone receptor): Potency 12.5893 uM
